Organism: Mus musculus
Source: MSigDB 2026.2.Mm, Mammalian Phenotype Ontology

Members (429):
Kcnn1, Dkc1, Ythdc2, Myh1, Qrsl1, Gnaz, Prlhr, Sergef, Pgbd5, Cep89, Dnai2, Tmem9b, Mpv17l2, Lmod3, Prr5, Nsd3, Drd3, Telo2, Nbea, Ncbp3, 1700008P02Rik, Thoc1, Depdc5, Cdc27, Ptp4a2,
Prox1, Rgs4, Zeb1, Tom1l2, Pcx, Stk10, Prob1, Gng13, Hectd3, Emc3, Arl10, Esr2, Megf6, Rras2, Cntnap5a, Tfeb, Pyy, Kcnab2, Vps13b, Ppard, Ccar2, Fyttd1, Mettl26, Ark2n, Prlh,
Npy5r, Cmpk2, Arfip2, Cartpt, Camsap3, Eif1ad, Gdf15, Phkb, Zfp462, Tm9sf1, Adam32, Bbs4, Tceal1, Tgfbr2, Adrm1, Ghrh, Ces5a, Gpr45, Mrps22, Baz2b, Enox1, Pals2, Fshr, Tspan13, Tspan9,
Mir129-2, Rbpms2, AU040320, Trpa1, Xxylt1, Mindy2, Topors, Ppm1l, Fzd3, Fst, Npy6r, Arhgap21, Upb1, Pam, Pak1, Kash5, Med25, Slc25a15, Zfp746, Gmps, Ctf1, Dpp8, Txnip, Aspm, Slc20a2,
Zfp593, Trappc9, Zfp629, Nexmif, Ube4a, Dus1l, Pfdn5, P3h1, Pth1r, Neil1, Lrrk1, Pcyox1l, Cdipt, Myo15a, Lmod1, Trappc10, Gas7, Ube2j2, Gm26330, Ube3c, Alg9, Mocos, Dnd1, Gt(ROSA)26Sor, Snrpn,
Bbs1, Pde8a, Gm94, F7, Mmaa, Atl2, Dpt, Gnl1, Stag3, Ptgr1, Tmem132a, Alg13, Selenoh, Slc40a1, Myoz1, Osbpl11, Inpp5a, Hkdc1, Ddit3, Fos, Nmur2, Dcaf15, Tmem161b, Clrn2, Cyp19a1,
Mllt3, Adamts16, Kti12, Chrnb2, Tmem63c, Shbg, Ppargc1a, Syk, Fbf1, Selenok, Mcu, Sim1, Fgf10, Grm3, Chchd3, Rab28, Hdgfl3, Ccl25, Arnt2, Emc8, Tpgs2, Tmem163, Mtor, Gtf2a1, Cfap47,
Rabl2, Ralgapa1, Fcrl2, Kmt2e, Lepr, Rwdd1, Gmds, Becn1, Mc3r, Lztfl1, Pxk, Tmsb10, Swt1, Rln3, Gpr15, 2210408I21Rik, a, Bbs5, Prpf31, Cebpz, Irak2, Ypel4, Gfi1b, Esr1, Duoxa2,
Camk1d, Ghr, Zcchc2, Fancl, Adora2a, Tle4, Trim10, Pamr1, Commd3, Pigf, Gsto1, Pfkp, Ffar4, Skic8, Gpr26, Sun1, Foxn4, Slc15a1, Krt75, Dmd, Tmco6, Pdia6, Syce2, Letmd1, Spart,
Atp6v0b, Trim35, Dmp1, Ltbp3, Pomc, Brms1l, Epx, Htr2b, Il31ra, Mamld1, Cpe, Msi2, Fadd, Fut4, Anapc7, Pttg1ip, Slc30a7, Adipoq, Pparg, Lep, Wnt2, Gnrh1, Fndc3a, Ceacam2, Tmem129,
Timm21, Cep250, Trip13, Tusc1, Greb1l, Fastkd3, Tyk2, Pigz, Ace2, Pik3c2a, Eepd1, Snn, Ghrhr, Kptn, Ppp1r11, Gucy2c, Ttc7, Spg11, Il1r1, Alms1, Rdm1, Spidr, Apmap, Cyp17a1, Gzf1,
Kmt2b, Dnmt3a, Ccdc8, Snx11, Grik4, Klhdc2, Cep19, Ech1, Rtkn, Tatdn3, Ankrd10, P2ry14, Zdhhc19, Oprm1, Tlr5, Fgf21, Alpk2, Tmem108, Herc1, Ric8a, Cnot4, Prdm14, Flnb, Trf, Bckdhb,
Lgals3, Dlk1, Nucks1, Edrf1, Heca, Irag1, Stau2, Gimap6, Coq2, Fndc9, Rbm45, Agbl1, Pdss2, Mars2, Elovl5, Smc6, Elmod2, Pias2, Cpt1c, Zfp202, Ndufa10, Eif4g1, Npy1r, Lysmd1, G2e3,
Anxa13, Kbtbd8, Bicral, Dnase1l2, Ccdc93, Tram1, Tox2, Dguok, Skap1, Rrp36, Tcf20, Gemin4, Angptl6, Mrap2, Lyrm2, Prkab2, Nup205, Ube2j1, Mpzl2, Morrbid, Eomes, Csf2, Minar2, Helq, Tacr3,
Micu1, 4930447C04Rik, Uhrf2, Penk, Abhd8, Borcs6, Rec8, Nans, Rsbn1, Lce1f, Sirt3, Mylk4, Nhlh2, Tub, Adrb3, Hrh3, Sel1l2, Ppp2r5c, Mtmr1, Ppp1r3a, Mc4r, Taf5, Irs2, Padi3, Bbs2,
Kiss1r, Ank2, Zfp92, Brd2, Usp38, Rsu1, Ccdc80, Slc37a1, Gnas, Agpat4, Adcy3, Fam81b, Ap1g1, Alg8, Aadacl4, Spn, Tead1, Nudt16l1, Plac9, Hhatl, Tulp3, Cbx4, Fto, F2, Mmp20,
Gh, Preb, Cystm1, Cyb561, M1ap, Iqsec3, Zmym2, Hsf5, Clpp, Lefty1, Ubb, Zbtb48, Ncoa3, Sema4d, Ube3a, Rgs17, Shh, Vps25, Faf1, Dmxl2, Thra, Gabrg3, Sst, Pkn1, Hmgn1,
Usp13, Prc1, Dhx57, Epas1

Gene list: MP_INCREASED_TOTAL_BODY_FAT_AMOUNT
greater than the normal total amount of connective tissue composed of fat cells within the entire body
Exact source: MP:0010024
